# congenital stationary night blindness 1A

Organism: Rattus norvegicus
Source: Alliance of Genome Resources disease annotations
Evidence codes: IEA electronic annotation

A congenital stationary night blindness that has material basis in mutation in the NYX gene on chromosome Xp11.4.

Associated genes (1):
- Nyx (nyctalopin): implicated via orthology, IEA based on NYX (Hsa), Nyx (Mmu), nyx (Dre)

Identifier: DOID:0110870
Synonyms: congenital stationary night blindness 1A, X-linked; congenital stationary night blindness, type 1A; congenital stationary night blindness, with myopia; CSNB1A; CSNB, complete, X-linked; myopia-night blindness
Parent terms: is a congenital stationary night blindness; is a X-linked recessive disease
